Organism: Homo sapiens
Source: Probes & Drugs

Targets (7):
- PIK3CG (phosphatidylinositol-4,5-bisphosphate 3-kinase catalytic subunit gamma): biochemical pActivity 7.1; cellular pActivity 6.09
- PIK3CB (phosphatidylinositol-4,5-bisphosphate 3-kinase catalytic subunit beta): biochemical pActivity 6.47; cellular pActivity 5.63
- CLK2 (CDC like kinase 2): biochemical pActivity 6.93
- CLK1 (CDC like kinase 1): biochemical pActivity 6.93
- PIK3CD (phosphatidylinositol-4,5-bisphosphate 3-kinase catalytic subunit delta): biochemical pActivity 6.18; cellular pActivity 5.39
- PIK3CA (phosphatidylinositol-4,5-bisphosphate 3-kinase catalytic subunit alpha): biochemical pActivity 5.68
- PI4KB (phosphatidylinositol 4-kinase beta): biochemical pActivity 5.88

Compound: PD129030
